Organism: Mus musculus
Source: miEAA, GO Annotations indirect mature

microRNAs (58):
- mmu-miR-106b-5p
- mmu-miR-1192
- mmu-miR-124-3p
- mmu-miR-129-5p
- mmu-miR-136-5p
- mmu-miR-139-5p
- mmu-miR-140-3p
- mmu-miR-141-3p
- mmu-miR-145a-5p
- mmu-miR-146a-3p
- mmu-miR-146a-5p
- mmu-miR-146b-5p
- mmu-miR-148a-3p
- mmu-miR-148b-3p
- mmu-miR-152-3p
- mmu-miR-15a-5p
- mmu-miR-16-5p
- mmu-miR-17-5p
- mmu-miR-181a-5p
- mmu-miR-18a-5p
- mmu-miR-18b-5p
- mmu-miR-199a-5p
- mmu-miR-199b-3p
- mmu-miR-19b-3p
- mmu-miR-200a-3p
- mmu-miR-20a-5p
- mmu-miR-2136
- mmu-miR-223-3p
- mmu-miR-23a-3p
- mmu-miR-23b-3p
- mmu-miR-297a-5p
- mmu-miR-298-5p
- mmu-miR-301b-3p
- mmu-miR-3065-5p
- mmu-miR-30e-5p
- mmu-miR-31-5p
- mmu-miR-329-3p
- mmu-miR-335-3p
- mmu-miR-340-5p
- mmu-miR-34a-3p
- mmu-miR-34a-5p
- mmu-miR-34b-5p
- mmu-miR-34c-5p
- mmu-miR-362-3p
- mmu-miR-380-3p
- mmu-miR-450b-5p
- mmu-miR-451a
- mmu-miR-466d-5p
- mmu-miR-466f-3p
- mmu-miR-466i-5p
- mmu-miR-466k
- mmu-miR-466l-5p
- mmu-miR-466q
- mmu-miR-467f
- mmu-miR-495-3p
- mmu-miR-497b
- mmu-miR-541-5p
- mmu-miR-669c-3p

microRNA set: pulmonary valve morphogenesis (GO:0003184)
